Organism: Homo sapiens
Source: Harmonizome dataset InterPro Predicted Protein Domain Annotations
Set type: protein domain
Association: protein-protein domain associations by sequence similarity to domain signatures
Measurement: association by computational motif search

Genes (54):
MZF1, PEG3, PGBD1, SCAND1, SCAND3, ZKSCAN1, ZKSCAN2, ZKSCAN3, ZKSCAN4, ZKSCAN5, ZKSCAN7, ZKSCAN8, ZNF165, ZNF174, ZNF18, ZNF197, ZNF202, ZNF213, ZNF215, ZNF232, ZNF24, ZNF263, ZNF274, ZNF287, ZNF394,
ZNF396, ZNF397, ZNF444, ZNF445, ZNF446, ZNF449, ZNF483, ZNF496, ZNF500, ZNF75D, ZSCAN1, ZSCAN10, ZSCAN16, ZSCAN18, ZSCAN2, ZSCAN20, ZSCAN21, ZSCAN22, ZSCAN23, ZSCAN25, ZSCAN26, ZSCAN29, ZSCAN30, ZSCAN31, ZSCAN32,
ZSCAN4, ZSCAN5A, ZSCAN5B, ZSCAN9

Set: Retrovirus capsid, C-terminal
Link: https://www.ebi.ac.uk/interpro/entry/IPR008916
